# RNA (guanine-N7)-methylation

Organism: Gallus gallus
Source: Gene Ontology annotations
Aspect: biological process
Evidence codes: IEA electronic annotation

The addition of a methyl group to the N7 atom in the base portion of a guanine nucleotide residue in an RNA molecule.

Genes annotated directly (1):
- WDR4 (WD repeat domain 4): involved in, IEA

Further genes annotated to more specific terms (3):
- RAMAC (RNA guanine-7 methyltransferase activating subunit)
- WBSCR22 (Williams-Beuren syndrome chromosome region 22)
- RNMT (RNA guanine-7 methyltransferase)

Identifier: GO:0036265
Parent terms: is a RNA methylation
Child terms with annotated genes: rRNA (guanine-N7)-methylation (1); tRNA (guanine-N7)-methylation (1); RNA 5'-cap (guanine-N7)-methylation (2)
